# retina layer formation

Organism: Bos taurus
Source: Gene Ontology annotations
Aspect: biological process
Evidence codes: IBA biological aspect of ancestor; IEA electronic annotation; ISS sequence or structural similarity

The process in which the vertebrate retina is organized into three laminae: the outer nuclear layer (ONL), which contains photoreceptor nuclei; the inner nuclear layer (INL), which contains amacrine, bipolar and horizontal cells; and the retinal ganglion cell (RGC) layer. Between the inner and outer nuclear layers, the outer plexiform layer (OPL) contains connections between the photoreceptors and bipolar and horizontal cells. The inner plexiform layer (IPL) is positioned between the INL and the ganglion cell layer and contains the dendrites of RGCs and processes of bipolar and amacrine cells. Spanning all layers of the retina are the radially oriented Mueller glia.

Genes annotated directly (3):
- PTPRM (protein tyrosine phosphatase receptor type M): involved in, ISS; IEA
- RS1 (retinoschisin 1): involved in, IBA
- TSPAN12 (tetraspanin 12): involved in, ISS

Genes annotated directly: involved in, IEA (5):
HIPK2, PTF1A, CALB1, MEGF11, SDK2

Identifier: GO:0010842
Synonyms: retinal lamination; retinal layer formation
Parent terms: is a anatomical structure formation involved in morphogenesis; part of neural retina development; part of retina morphogenesis in camera-type eye
